Relations of Homo sapiens TERF2 in MSigDB transcription factor motif sets, through Pathway Commons

TERF2 has its expression controlled by E4F1; GTF3A; MAZ; NR3C1; TCF3.